Relations of Saccharomyces cerevisiae CST9 in curated interaction databases, through Pathway Commons

CST9 interacts with MRE11 (IntAct/BioGRID) [PMID 10943844]; MSH4 (IntAct/BioGRID) [PMID 10943844]; MSH5 (IntAct/BioGRID) [PMID 10943844]; RAD17 (BioGRID) [PMID 25736290]; RAD51 (IntAct/BioGRID) [PMID 10943844]; SSA1 (IntAct) [PMID 19536198].